# LEVAMLODIPINE

Organism: Homo sapiens
Source: Probes & Drugs

Targets (17):
- ADRA1A (adrenoceptor alpha 1A): cellular pActivity 4.74
- ADRA2A (adrenoceptor alpha 2A): biochemical pActivity 5.36
- CACNA1C (calcium voltage-gated channel subunit alpha1 C): blocker; drug target
- CACNA1D (calcium voltage-gated channel subunit alpha1 D): blocker; drug target
- CACNA1F (calcium voltage-gated channel subunit alpha1 F): blocker; drug target
- CACNA1S (calcium voltage-gated channel subunit alpha1 S): blocker; drug target
- CHRM1 (cholinergic receptor muscarinic 1): cellular pActivity 4.95
- DRD1 (dopamine receptor D1): biochemical pActivity 4.7
- DRD3 (dopamine receptor D3): biochemical pActivity 5.33
- HTR1A (5-hydroxytryptamine receptor 1A): biochemical pActivity 4.55
- KCNH2 (potassium voltage-gated channel subfamily H member 2): biochemical pActivity 4.85
- NOS2 (nitric oxide synthase 2): agonist
- NOS3 (nitric oxide synthase 3): agonist
- OPRM1 (opioid receptor mu 1): biochemical pActivity 4.71
- SLC6A2 (solute carrier family 6 member 2): biochemical pActivity 4.85
- SLC6A3 (solute carrier family 6 member 3): biochemical pActivity 5.36
- TBXA2R (thromboxane A2 receptor): cellular pActivity 5.18
